# cataract 2, multiple types

Organism: Homo sapiens
Source: GenCC gene-disease validity submissions

Genes (1):
- CRYGC (crystallin gamma C): strong (autosomal dominant, Ambry Genetics); strong (autosomal dominant, Labcorp Genetics (formerly Invitae)) PMID:12011157 PMID:18618005; definitive (autosomal dominant, G2P) PMID:10521291 PMID:10914683

Identifier: MONDO:0100436
